Organism: Homo sapiens
Source: Harmonizome dataset DisGeNET Gene-Disease Associations
Set type: disease
Association: gene-disease associations curated from genetic association studies
Measurement: genetic association by data aggregation from genome-wide association and other genetic association studies

Genes (228):
C1QC, H4C15, RUNX2, LEP, IL4, ZNF436, GDI1, CHP1, SLC6A8, PEDS1, DCTN3, SLC12A2, SMN1, MBD2, DDX53, H4C9, PLXNA2, LBR, HTR7, VAMP7, NUP98, TH, FGF4, CXCL8, IGFBP3,
SIRT2, CLU, TMPRSS11D, CHAT, DNM1, PRPF40A, WRN, GYPE, EIF4E, PER2, NOS2, MT1A, SMC1A, DNMT1, ZNF253, PSEN2, PAFAH1B1, GABBR2, PTH, H4C3, PCDH7, GSK3B, DLX6, PEDS1-UBE2V1, EP300,
CREBBP, MOK, MECP2, IL9, H4C14, H4C4, IQSEC2, FMR1, RECQL4, BCL2, ALDH5A1, SOX3, GLRA2, H4C13, EGR2, ZNF629, CTCF, ST3GAL5, FOLR1, MTOR, PDE4A, GABRB3, RREB1, CASK, ARSD,
NDN, KCNA2, PCDHB1, CACNA1A, SYN1, FUBP1, ID4, ENO2, GPM6B, TBL1XR1, GFAP, POTEF, IL15, OPN1LW, WDR45, AMACR, FXYD1, MED18, SCN1A, H4C1, ADIPOQ, ABR, GRIN2B, H4C6, HDAC6,
UBE2V1, PTPN4, UBE3A, ADARB1, GNAO1, MAP2, SOD1, DYNC1H1, GLRA3, PTPN1, GRM5, L1CAM, HDAC8, H4C5, GRIA2, FBP2, ID1, CSTB, TUBA1B, STX5, NCOR2, GRM7, JMJD1C, IGF2, IRAK1,
MET, SHANK3, SLC12A5, IGF1, NTNG2, LDLR, TRAF6, SRY, H4C11, NTNG1, ALB, GLUD1, XRCC1, STAR, TAC1, HOOK1, GATA4, PDK1, MT-CO1, MBD5, SLC25A4, TAFAZZIN, SYT6, FGF2, C1QB,
GPR55, CHRNA7, TCF4, CDR2, H4C2, PCBP4, IL1A, GRIN1, VEGFA, C1QA, BLM, PAG1, GH1, BDNF, ARX, SCARB1, H4C12, APOE, GABBR1, ELANE, CREB1, FOLR2, IGF1R, FBP1, H4C8,
VIP, TET1, MBD1, HOXA1, STXBP1, ZNF569, SLC18A3, EPM2A, CXXC1, AKT1, ID2, CDKL5, KIF1A, HPRT1, IL10, PCDH19, STMN1, FOXG1, REM1, GABRA3, SRI, ZBTB18, RAB14, KCNB1, HAGH,
UBA1, IL1B, TTR, IL13, HDAC2, GSR, ATRX, UBE2I, H4C16, ALOX15, GABRD, NFKB1, NUCLEOLIN, PHB2, CAT, POMC, ZNF763, DLX5, PRPF6, RHOBTB2, EDN2, AGER, ID3, MED19, GLUD2,
ACTB, MEF2C, GDI2

Set: Rett Syndrome
A pervasive developmental disease that is a neurological and developmental disorder that mostly occurs in females and is caused_by a mutation on the MECP2 gene on the X chromosome. Infants with Rett syndrome seem to grow and develop normally at first, but then stop developing and even lose skills and abilities. (Human Disease Ontology, DOID_1206)
Link: https://www.disgenet.org/browser/0/1/0/C1839332
